Organism: Homo sapiens
Source: miEAA, miRPathDB GO Biological process mature

microRNAs (2):
hsa-miR-10b-5p, hsa-miR-21-5p

microRNA set: glycerol catabolic process
